Compound: ML325
Species: Homo sapiens
Database: Probes & Drugs

Targets (8):
- PADI1 (peptidyl arginine deiminase 1): biochemical pActivity 7.16
- PADI2 (peptidyl arginine deiminase 2): biochemical pActivity 6.7
- PADI3 (peptidyl arginine deiminase 3): biochemical pActivity 6.15
- PADI4 (peptidyl arginine deiminase 4): biochemical pActivity 6.62
- PDE4A (phosphodiesterase 4A): biochemical pActivity 6.62
- PDE4B (phosphodiesterase 4B): biochemical pActivity 6.62
- PDE4C (phosphodiesterase 4C): biochemical pActivity 6.62
- PDE4D (phosphodiesterase 4D): biochemical pActivity 6.62
